regulation of cardiac muscle cell contraction (GO:0086004)
Rattus norvegicus, miEAA, GO Annotations indirect mature

microRNAs (9):
rno-miR-1-3p, rno-miR-150-5p, rno-miR-151-5p, rno-miR-16-5p, rno-miR-26b-5p, rno-miR-290, rno-miR-30e-5p, rno-miR-342-3p, rno-miR-543-5p
